atrichia with papular lesions
Homo sapiens, Rat Genome Database disease ontology annotations

An alopecia characterized by irreversible hair loss during the neonatal period on all hear-bearing areas of the body followed by development of papular lesions all over the body that has material basis in mutations in the HR gene on chromosome 8p21.3.

Identifier: DOID:0060689
Synonyms: APL; papular atrichia
Parent terms: is a autosomal recessive disease; is a vesiculobullous skin disease; is a alopecia
Evidence codes: EXP inferred from experiment; IAGP association of genotype and phenotype; ISS sequence or structural similarity

Genes annotated directly (2):
- HR (HR lysine demethylase and nuclear receptor corepressor): EXP from CTD; IAGP from ClinVar; IAGP from OMIM; 6 more
- ODC1 (ornithine decarboxylase 1): ISS from MouseDO
